Organism: Gallus gallus
Source: Gene Ontology annotations
Aspect: cellular component
Evidence codes: IBA biological aspect of ancestor; IEA electronic annotation; ISS sequence or structural similarity

Genes annotated directly (4):
- ASXL1 (additional sex combs like 1, transcriptional regulator): part of, IBA; IEA
- ASXL2 (additional sex combs like 2, transcriptional regulator): part of, IBA
- ASXL3 (additional sex combs like 3, transcriptional regulator): part of, IBA
- BAP1 (BRCA1 associated protein 1): part of, IEA; ISS

GO term: PR-DUB complex
A multimeric protein complex that removes monoubiquitin from histone H2A. In Drosophila and mammals, the core of the complex is composed of Calypso/BAP1 and Asx/ASXL1, respectively.
Identifier: GO:0035517
Synonyms: Polycomb repressive deubiquitinase complex
Parent terms: is a PcG protein complex
